# SSH3

Organism: Homo sapiens
Source: miEAA, miRTarBase mature

microRNAs (31):
- hsa-miR-1285-3p
- hsa-miR-1298-5p
- hsa-miR-1304-5p
- hsa-miR-1973
- hsa-miR-2467-5p
- hsa-miR-3187-5p
- hsa-miR-3188
- hsa-miR-335-3p
- hsa-miR-346
- hsa-miR-3928-5p
- hsa-miR-3975
- hsa-miR-4681
- hsa-miR-4793-3p
- hsa-miR-485-5p
- hsa-miR-508-5p
- hsa-miR-5189-5p
- hsa-miR-5694
- hsa-miR-612
- hsa-miR-6512-3p
- hsa-miR-661
- hsa-miR-6720-5p
- hsa-miR-6743-3p
- hsa-miR-6765-5p
- hsa-miR-6796-3p
- hsa-miR-6806-3p
- hsa-miR-6849-3p
- hsa-miR-6860
- hsa-miR-6884-5p
- hsa-miR-766-3p
- hsa-miR-7703
- hsa-miR-939-3p
